Organism: Homo sapiens
Source: miEAA, GO Annotations indirect mature

microRNAs (184):
hsa-miR-103a-3p, hsa-miR-1178-3p, hsa-miR-1245a, hsa-miR-1247-5p, hsa-miR-1271-3p, hsa-miR-1281, hsa-miR-129-5p, hsa-miR-1324, hsa-miR-1343-5p, hsa-miR-139-5p, hsa-miR-140-5p, hsa-miR-142-5p, hsa-miR-149-5p, hsa-miR-15a-5p, hsa-miR-15b-5p, hsa-miR-16-5p, hsa-miR-183-5p, hsa-miR-18a-5p, hsa-miR-18b-5p, hsa-miR-193b-3p, hsa-miR-195-5p, hsa-miR-199a-5p, hsa-miR-19b-3p, hsa-miR-203b-5p, hsa-miR-204-5p,
hsa-miR-211-5p, hsa-miR-214-3p, hsa-miR-25-3p, hsa-miR-26b-5p, hsa-miR-302f, hsa-miR-31-3p, hsa-miR-3117-5p, hsa-miR-3120-3p, hsa-miR-3127-3p, hsa-miR-3136-5p, hsa-miR-3148, hsa-miR-3150a-3p, hsa-miR-3175, hsa-miR-32-5p, hsa-miR-329-3p, hsa-miR-335-5p, hsa-miR-33b-3p, hsa-miR-340-5p, hsa-miR-361-3p, hsa-miR-3611, hsa-miR-3619-5p, hsa-miR-362-3p, hsa-miR-363-3p, hsa-miR-3646, hsa-miR-3667-3p,
hsa-miR-367-3p, hsa-miR-3941, hsa-miR-423-5p, hsa-miR-424-3p, hsa-miR-424-5p, hsa-miR-4266, hsa-miR-4282, hsa-miR-4286, hsa-miR-4287, hsa-miR-4291, hsa-miR-4325, hsa-miR-4422, hsa-miR-4433b-3p, hsa-miR-4439, hsa-miR-4446-5p, hsa-miR-4452, hsa-miR-4457, hsa-miR-4460, hsa-miR-4502, hsa-miR-4513, hsa-miR-4539, hsa-miR-4639-5p, hsa-miR-4659a-3p, hsa-miR-4659b-3p, hsa-miR-466,
hsa-miR-4662a-5p, hsa-miR-4667-5p, hsa-miR-4668-3p, hsa-miR-4668-5p, hsa-miR-4672, hsa-miR-4680-5p, hsa-miR-4682, hsa-miR-4685-3p, hsa-miR-4691-5p, hsa-miR-4700-5p, hsa-miR-4735-3p, hsa-miR-4735-5p, hsa-miR-4744, hsa-miR-4760-3p, hsa-miR-4768-5p, hsa-miR-4775, hsa-miR-484, hsa-miR-497-5p, hsa-miR-514a-3p, hsa-miR-514b-3p, hsa-miR-515-3p, hsa-miR-519e-3p, hsa-miR-542-5p, hsa-miR-544a, hsa-miR-548a-5p,
hsa-miR-548ab, hsa-miR-548ac, hsa-miR-548ad-5p, hsa-miR-548ae-5p, hsa-miR-548ak, hsa-miR-548am-5p, hsa-miR-548ap-5p, hsa-miR-548aq-5p, hsa-miR-548ar-5p, hsa-miR-548as-5p, hsa-miR-548at-5p, hsa-miR-548au-5p, hsa-miR-548av-5p, hsa-miR-548ay-5p, hsa-miR-548b-5p, hsa-miR-548bb-3p, hsa-miR-548bb-5p, hsa-miR-548c-3p, hsa-miR-548c-5p, hsa-miR-548d-3p, hsa-miR-548d-5p, hsa-miR-548h-3p, hsa-miR-548h-5p, hsa-miR-548i, hsa-miR-548j-5p,
hsa-miR-548k, hsa-miR-548l, hsa-miR-548o-5p, hsa-miR-548w, hsa-miR-548y, hsa-miR-548z, hsa-miR-550a-3-5p, hsa-miR-550a-5p, hsa-miR-550b-2-5p, hsa-miR-5571-5p, hsa-miR-559, hsa-miR-5590-3p, hsa-miR-562, hsa-miR-590-3p, hsa-miR-603, hsa-miR-6080, hsa-miR-627-3p, hsa-miR-642a-3p, hsa-miR-642b-3p, hsa-miR-6718-5p, hsa-miR-6738-3p, hsa-miR-6749-3p, hsa-miR-6756-3p, hsa-miR-6763-5p, hsa-miR-6777-5p,
hsa-miR-6778-3p, hsa-miR-6780b-3p, hsa-miR-6782-3p, hsa-miR-6783-5p, hsa-miR-6792-3p, hsa-miR-6814-5p, hsa-miR-6825-5p, hsa-miR-6832-3p, hsa-miR-6833-3p, hsa-miR-6835-3p, hsa-miR-6838-5p, hsa-miR-6845-3p, hsa-miR-6855-3p, hsa-miR-6857-3p, hsa-miR-6873-3p, hsa-miR-6875-3p, hsa-miR-6885-3p, hsa-miR-6888-5p, hsa-miR-6889-5p, hsa-miR-7-5p, hsa-miR-7158-3p, hsa-miR-744-3p, hsa-miR-761, hsa-miR-8054, hsa-miR-8063,
hsa-miR-8074, hsa-miR-8079, hsa-miR-8089, hsa-miR-8485, hsa-miR-888-5p, hsa-miR-922, hsa-miR-92a-3p, hsa-miR-92b-3p, hsa-miR-939-5p

microRNA set: adrenergic receptor signaling pathway (GO:0071875)
